# stress fiber assembly

Organism: Mus musculus
Source: miEAA, miRPathDB GO Biological process mature

microRNAs (2):
- mmu-miR-142a-5p
- mmu-miR-186-5p
